Organism: Homo sapiens
Source: GTRD 20.06 (part 1 of 2)
Method: at least one ChIP-seq meta-cluster of the factor in the promoter, -1000 to +100 bp from the transcription start site

Bound genes (4620):
A1BG, A1BG-AS1, AAGAB, AAK1, AANAT, AAR2, AARS1, AARS2, AATBC, AATF, ABCA2, ABCA3, ABCA7, ABCB9, ABCC4, ABCC5-AS1, ABCD3, ABCF1, ABHD12, ABHD18, ABHD6, ABI1, ABITRAM, ABL2, ABLIM2,
ABLIM3, ABR, ABRAXAS1, AC001226.1, AC002470.1, AC003102.1, AC004156.1, AC004241.4, AC004839.2, AC004895.1, AC004908.2, AC005229.4, AC005332.4, AC005696.1, AC005786.2, AC005837.4, AC006238.1, AC006483.2, AC007375.3, AC007637.1, AC007881.3, AC008115.1, AC008572.1, AC008736.2, AC008763.1,
AC009126.1, AC009133.2, AC009560.1, AC010198.1, AC010327.5, AC010336.3, AC010487.3, AC011445.2, AC011498.1, AC011815.1, AC012313.7, AC012313.9, AC012485.1, AC015813.4, AC016738.1, AC017100.1, AC020910.5, AC020922.4, AC020978.4, AC022146.2, AC022154.1, AC023347.1, AC023790.2, AC025262.1, AC026191.1,
AC026471.4, AC026803.2, AC027644.3, AC034102.3, AC048341.2, AC051619.8, AC061975.1, AC067930.1, AC068389.2, AC073508.3, AC073957.2, AC074212.1, AC079447.1, AC083843.2, AC084809.1, AC090360.1, AC090607.5, AC090844.2, AC091271.1, AC092807.3, AC092944.1, AC093503.1, AC093904.1, AC096536.2, AC098850.2,
AC098934.4, AC104564.4, AC104695.4, AC104777.1, AC108142.1, AC110285.5, AC110285.6, AC110769.2, AC113398.2, AC116025.2, AC117394.2, AC118755.2, AC124067.1, AC134043.2, AC137630.3, AC145285.3, AC145285.6, AC231533.1, AC239799.1, AC242426.2, AC242426.3, AC244453.2, AC245014.1, AC245014.3, ACAD9,
ACADM, ACADSB, ACAP3, ACBD4, ACBD5, ACBD7, ACO1, ACO2, ACP2, ACP6, ACSS2, ACTB, ACTBL2, ACTL6A, ACTL6B, ACTMAP, ACTN4, ACTR10, ACTR1A, ACTR1B, ACTR3, ACTR5, ACTR8, ACVR1, ACVR1B,
ADAMTS1, ADAP2, ADAT2, ADAT3, ADD1, ADD3-AS1, ADGRE3, ADIPOR1, ADNP, ADNP2, ADO, ADRA1A, AFF4-DT, AFG2A, AFMID, AGA, AGAP2, AGAP3, AGBL3, AGGF1, AGK, AGK-DT, AGL, AGPAT2, AGPAT3,
AGPAT4, AGRN, AGTPBP1, AHCYL1, AHCYL2, AIDA, AIRIM, AJ003147.1, AJ003147.2, AJUBA, AK2, AK4, AK6, AK7, AKAP1, AKAP1-DT, AKAP12, AKIRIN1, AKR1A1, AKR1D1, AKT1, AKT3, AKTIP, AL020996.1, AL021878.2,
AL022313.2, AL023806.1, AL023881.1, AL031665.2, AL049648.1, AL049840.4, AL078645.1, AL109945.1, AL118558.3, AL133551.1, AL136172.1, AL136301.1, AL138966.2, AL139288.1, AL139384.2, AL161785.3, AL161937.1, AL356488.2, AL357033.3, AL357127.1, AL357314.1, AL359258.2, AL359710.1, AL360012.1, AL365436.2,
AL442128.2, AL449266.1, AL449423.1, AL512791.1, AL513320.1, AL627171.1, AL645608.1, AL663074.1, AL732292.2, AL732314.6, ALDH1A2, ALDH4A1, ALDH7A1, ALDOA, ALG1, ALG10B, ALG12, ALG1L1P, ALG2, ALG3, ALKBH3, ALS2, ALYREF, AMN, AMN1,
AMN1-AS1, AMOTL1, AMPH, ANAPC11, ANAPC16, ANAPC4, ANAPC5, ANG, ANGEL1, ANK1, ANKFY1, ANKLE2, ANKMY1, ANKMY2, ANKRA2, ANKRD1, ANKRD10, ANKRD12, ANKRD13A, ANKRD13B, ANKRD16, ANKRD20A5P, ANKRD24, ANKRD28, ANKRD31,
ANKRD35, ANKRD40, ANKRD9, ANKS1B, ANKZF1, ANP32B, ANP32E, ANXA11, ANXA2, ANXA4, AOC1, AOPEP, AP000347.2, AP000769.2, AP000892.1, AP000911.1, AP001062.2, AP001160.2, AP001160.3, AP001178.1, AP001267.2, AP001412.1, AP001437.1, AP003174.1, AP003419.2,
AP004609.3, AP005329.3, AP1B1, AP1G1, AP1G2, AP2A1, AP2B1, AP3S2, AP4M1, API5, APLF, APLP1, APOBEC3B, APOOL, APPBP2, APPL1, APRT, APTX, AQP6, ARAF, ARAP1, ARC, AREG, ARFGAP1, ARFGAP3,
ARFIP2, ARG2, ARGLU1, ARHGAP10, ARHGAP18, ARHGAP21, ARHGAP24, ARHGAP27, ARHGAP28, ARHGAP4, ARHGAP45, ARHGAP5, ARHGEF1, ARHGEF10, ARHGEF12, ARHGEF17, ARHGEF3, ARID1A, ARID1B, ARID2, ARID5A, ARL14EP, ARL4A, ARL4D, ARL5B,
ARL6IP1, ARL8B, ARMC10, ARMC8, ARMCX4, ARMH1, ARPC4, ARPC4-TTLL3, ARRB1, ARRDC2, ARV1, ARVCF, ASAH1, ASAP3, ASB1, ASB6, ASCC1, ASCC3, ASF1A, ASH1L, ASH2L, ASL, ASPHD1, ASPHD2, ATAD2,
ATAD3A, ATAD3B, ATAT1, ATE1, ATF4, ATF7, ATF7-NPFF, ATG101, ATG2A, ATG3, ATG4B, ATG4D, ATG7, ATG9A, ATIC, ATN1, ATP11B, ATP1A3, ATP2B1, ATP2B4, ATP4A, ATP5F1C, ATP5ME, ATP5MF, ATP5MF-PTCD1,
ATP5MJ, ATP5PD, ATP5PF, ATP6AP1, ATP6AP1-DT, ATP6V1D, ATP6V1E2, ATP6V1G2, ATP6V1G2-DDX39B, ATP6V1H, ATP8A1, ATP8B2, ATP8B3, ATP9B, ATPSCKMT, ATXN10, ATXN2, ATXN2L, ATXN3, AUP1, AURKAIP1, AVL9, AVPI1, AXIN1, AXIN2,
AZI2, AZIN1, AZIN2, B3GALT6, B3GALT9, B4GALT2, B4GALT3, B4GALT6, B4GAT1, B4GAT1-DT, BACC1, BAG5, BAIAP2, BAIAP2L1, BAIAP3, BAK1, BANP, BAP1, BARHL1, BAZ2A, BBLN, BBS1, BBX, BCAN-AS2, BCAP29,
BCDIN3D, BCKDK, BCL11B, BCL2, BCL2L2, BCL2L2-PABPN1, BCL3, BCL9, BCORL1, BCRP2, BCS1L, BDKRB2, BEGAIN, BEX4, BHLHE40, BHLHE40-AS1, BICDL1, BIRC5, BLOC1S1, BLOC1S2, BLOC1S6, BLTP2, BLTP3B-DT, BLVRA, BMAL1,
BMI1, BMP7, BMP8B, BMS1, BMS1P4, BMS1P4-AGAP5, BOD1L1, BORCS8, BPHL, BPIFC, BPNT1, BPTF, BRD10, BRD2, BRD9, BRF2, BRINP2, BRME1, BROX, BRPF1, BRWD1, BRWD3, BSDC1, BSG, BTBD2,
BTF3L4, BTK, BUD31, BX284668.6, BYSL, BZW2, C10orf143, C10orf88, C11orf68, C11orf91, C12orf75, C12orf76, C14orf132, C14orf93, C17orf58, C17orf75, C19orf47, C1D, C1GALT1, C1GALT1C1, C1orf159, C1orf52, C1orf53, C1QL1, C1QL4,
C21orf58, C2CD5, C2orf15, C2orf76, C2orf92, C3, C3orf38, C4orf33, C4orf36, C5AR1, C6orf89, C7orf25, C8G, C8orf33, C8orf82, C9orf43, C9orf72, CA13, CA5B, CABLES1, CABLES2, CACHD1, CACNA1H, CACNA2D3, CACNB3,
CACNB4, CACNG2, CACNG8, CADM4, CADPS2, CALCOCO1, CALCOCO2, CALD1, CALM1, CALM3, CAMK2N1, CAMKK1, CAMLG, CAMSAP1, CAP1P2, CAP2, CAPG, CAPN1, CAPN1-AS1, CAPN12, CAPN15, CAPN2, CAPNS1, CAPRIN2, CAPS2,
CARS1, CARS2, CASC3, CASC9, CASKIN2, CASP6, CASP7, CASP9, CAST, CASTOR1, CASTOR3P, CASZ1, CBFA2T2, CBL, CBLN3, CBR3-AS1, CBX2, CBX3, CBX4, CC2D1A, CCDC106, CCDC121, CCDC122, CCDC124, CCDC127,
CCDC14, CCDC142, CCDC146, CCDC157, CCDC159, CCDC163, CCDC169, CCDC169-SOHLH2, CCDC171, CCDC174, CCDC191, CCDC192, CCDC194, CCDC22, CCDC24, CCDC25, CCDC28A, CCDC28A-AS1, CCDC3, CCDC33, CCDC57, CCDC71L, CCDC77, CCDC8, CCDC85A,
CCDC88A, CCDC9, CCDC92B, CCDC97, CCHCR1, CCM2, CCM2L, CCN1, CCN2, CCNA1, CCNA2, CCNB2, CCNC, CCND1, CCNE1, CCNF, CCNG2, CCNI, CCNT2, CCNY, CCT2, CCT5, CCT6A, CCT6B, CCT6P3,
CCT8, CCZ1, CCZ1P1, CD164L2, CD2AP, CD59, CD81, CD81-AS1, CDC16, CDC20B, CDC23, CDC37, CDC42, CDC42BPA, CDC42EP3, CDC42EP4, CDC42SE1, CDC45, CDC50A, CDCA2, CDCA3, CDCA4, CDCA7, CDCA8, CDH13-AS2,
CDIP1, CDK10, CDK11A, CDK2, CDK2AP2, CDK4, CDK5R2, CDK5RAP1, CDK5RAP2, CDK7, CDK8, CDK9, CDKL3, CDKN1B, CDKN2A, CDKN2AIP, CDKN2B-AS1, CDKN2C, CDKN2D, CDON, CDR2, CDS1, CDS2, CEACAM19, CEACAM7,
CEBPA, CEBPA-DT, CEBPG, CECR2, CELF6, CELSR3, CENPE, CENPH, CENPI, CENPQ, CENPS, CENPS-CORT, CENPT, CENPU, CENPW, CEP112, CEP120, CEP131, CEP164, CEP290, CEP41, CEP55, CEP68, CEP72, CEP76,
CEP83, CEP83-DT, CEP85L, CEP95, CEROX1, CERS5, CERT1, CFAP144, CFAP20, CFAP20DC, CFAP210, CFAP221, CFAP410, CFAP68, CFL1, CGA, CGB7, CGGBP1, CGRRF1, CHAF1A, CHCHD1, CHCHD10, CHCHD7, CHD3, CHD4,
CHD8, CHFR, CHILL1, CHLSN, CHMP1B, CHMP3, CHMP4A, CHMP4B, CHP1, CHRNA4, CHSY1, CIAO3, CIB2, CIDECP1, CIPC, CIRBP, CISD3, CITED1, CITED4, CKAP2L, CKAP4, CLASP2, CLCC1, CLDN6, CLDND1,
CLIC1, CLIC4, CLN3, CLP1, CLPP, CLTA, CLTC, CLU, CLUH, CMAS, CMBL, CMPK1, CMTR1, CNBD2, CNDP2, CNEP1R1, CNIH1, CNIH3, CNNM4, CNOT6, CNOT6L, CNOT8, CNPPD1, CNPY4, CNR1,
CNTNAP2, COA8, COASY, COG8, COL1A1, COL6A2, COMMD4, COMMD5, COMMD6, COMMD8, COMTD1, COP1, COPS5, COPS7B, COPS9, COQ3, COQ4, CORO1A, COX11, COX16, COX6B1, COX6B2, COX7A2L, CPAMD8, CPAP,
CPEB2, CPEB2-DT, CPEB4, CPNE1, CPNE8, CPOX, CPPED1, CPSF2, CPT1C, CPT2, CRABP2, CRAT, CRB3, CRBN, CREB1, CREB3L4, CREBRF, CREBZF, CRELD2, CRIP1, CRIP2, CRNKL1, CRY2, CRYZL1, CSNK1D,
CSNK1E, CSNK1G2-AS1, CSPP1, CSRP2, CSTB, CT66, CTCF, CTDSPL2, CTH, CTIF, CTNNB1, CTNNBIP1, CTNNBL1, CTNS, CTR9, CTSA, CTSV, CTTN, CTU2, CUEDC1, CUEDC2, CUL1, CUL2, CUL3, CUL5,
CUL7, CUX1, CWC25, CWF19L1, CXADR, CXXC4, CYB561D2, CYB5A, CYLD, CYP20A1, CYP2E1, CYP51A1, CYP51A1-AS1, CYTH1, CZIB, CZIB-DT, DAB2IP, DACH1, DAG1, DALRD3, DANCR, DAP, DAPK1, DAZAP2, DBF4B,
DBI, DBIL5P, DBP, DBR1, DCAF13, DCAF8-DT, DCAKD, DCBLD1, DCLK1, DCLRE1C, DCP1A, DCPS, DCTN1, DCTN2, DCUN1D2, DCXR, DCXR-DT, DDAH1, DDI2, DDN, DDX1, DDX11L10, DDX19A, DDX19A-DT, DDX19B,
DDX23, DDX39A, DDX46, DDX5, DDX51, DDX55, DDX59, DDX6, DECR2, DENND1C, DENND3, DENND3-AS1, DENND5A, DENND5B-AS1, DENND6A, DENND6A-DT, DGAT2, DGAT2-DT, DGCR2, DGLUCY, DGUOK, DHDH, DHFR, DHPS, DHRS1,
DHRS11, DHRS13, DHTKD1, DHX16, DHX34, DHX38, DHX58, DHX8, DIABLO, DIAPH1, DICER1, DICER1-AS1, DIP2A, DISC1, DKC1, DLAT, DLC1, DLG2, DLGAP4, DLGAP5, DLL3, DLL4, DLST, DMAC2, DMAC2L,
DMAP1, DMPK, DNAAF19, DNAAF3, DNAAF3-AS1, DNAAF5, DNAH11, DNAJA1, DNAJB1, DNAJB12, DNAJB2, DNAJB4, DNAJB5, DNAJB5-DT, DNAJC10, DNAJC13, DNAJC17, DNAJC18, DNAJC2, DNAJC21, DNAJC25, DNAJC25-GNG10, DNAJC28, DNAJC5, DNAJC6,
DNAJC7, DNAJC8, DNAJC9-AS1, DNLZ, DNM1, DNM2, DNTTIP2, DOC2A, DOCK11, DOCK7, DOCK7-DT, DOP1A, DOP1B, DPF1, DPH1, DPH7, DPM3, DPP9, DPY19L2, DPY19L4, DPYSL2, DPYSL3, DPYSL4, DPYSL5, DR1,
DRAP1, DRC4, DRC8, DRG2, DSCC1, DSE, DST, DTD1, DTD2, DTL, DTWD1, DTX1, DTX3L, DUS1L, DUSP12, DUSP5, DUSP6, DUSP7, DUT, DUT-AS1, DYNC1I1, DYNC1I2, DYNC2I2, DYNLT2, DYNLT2B,
DYRK1A, DZIP1L, E2F1, E2F3, E2F6, EAPP, EBAG9, EBF3, ECE1, ECE2, ECI1, ECPAS, ECT2, EDC3, EDC4, EDF1, EDIL3, EDIL3-DT, EED, EEF1A2, EEF1D, EEF1E1, EEFSEC, EEIG2, EEPD1,
EFCAB7, EFEMP2, EFHC1, EFHD2, EFL1, EFNB3, EFTUD2, EGLN2, EGLN3, EGR3, EHBP1, EHD1, EHHADH, EIF1, EIF1B, EIF2B1, EIF2B4, EIF2B5, EIF2D, EIF2S1, EIF2S3, EIF3F, EIF3G, EIF3H, EIF3I,
EIF3M, EIF4A1, EIF4A2, EIF4EBP2, EIF4G2, EIF5A2, EIF6, ELAC2, ELF1, ELF2, ELK4, ELL3, ELMO3, ELMOD2, ELOB, ELOVL1, ELOVL2-AS1, ELP1, ELP3, EMB, EMC1, EMC3, EME1, EML2, EML3,
EMP3, EMX1, EMX2, EMX2OS, ENAH, ENC1, ENDOV, ENOX2, ENSG00000064489, ENSG00000111850, ENSG00000124224, ENSG00000124593, ENSG00000130703, ENSG00000139323, ENSG00000141858, ENSG00000141979, ENSG00000144455, ENSG00000151067, ENSG00000151327, ENSG00000154874, ENSG00000156273, ENSG00000158747, ENSG00000159216, ENSG00000163156, ENSG00000164616,
ENSG00000167774, ENSG00000169093, ENSG00000174840, ENSG00000176700, ENSG00000177337, ENSG00000177822, ENSG00000180385, ENSG00000184220, ENSG00000186448, ENSG00000188002, ENSG00000196096, ENSG00000196605, ENSG00000196951, ENSG00000197182, ENSG00000197912, ENSG00000198106, ENSG00000198948, ENSG00000203546, ENSG00000203761, ENSG00000204055, ENSG00000206828, ENSG00000213888, ENSG00000214439, ENSG00000215067, ENSG00000215154,
ENSG00000215447, ENSG00000215464, ENSG00000215790, ENSG00000215878, ENSG00000219491, ENSG00000219993, ENSG00000220804, ENSG00000223473, ENSG00000223478, ENSG00000223508, ENSG00000223635, ENSG00000223725, ENSG00000223734, ENSG00000223745, ENSG00000223768, ENSG00000223791, ENSG00000223797, ENSG00000223799, ENSG00000224032, ENSG00000224043, ENSG00000224086, ENSG00000224311, ENSG00000224441, ENSG00000225511, ENSG00000225760,
ENSG00000225880, ENSG00000225969, ENSG00000226200, ENSG00000226314, ENSG00000226386, ENSG00000226580, ENSG00000226864, ENSG00000227014, ENSG00000227540, ENSG00000227543, ENSG00000227702, ENSG00000227775, ENSG00000227790, ENSG00000228144, ENSG00000228175, ENSG00000228265, ENSG00000228274, ENSG00000228288, ENSG00000228293, ENSG00000228327, ENSG00000228350, ENSG00000228393, ENSG00000228782, ENSG00000229291, ENSG00000229539,
ENSG00000229582, ENSG00000230216, ENSG00000230866, ENSG00000231304, ENSG00000231409, ENSG00000231920, ENSG00000232065, ENSG00000232098, ENSG00000232504, ENSG00000233203, ENSG00000233509, ENSG00000233797, ENSG00000234076, ENSG00000234688, ENSG00000234789, ENSG00000235010, ENSG00000235214, ENSG00000235501, ENSG00000235647, ENSG00000235790, ENSG00000236021, ENSG00000236164, ENSG00000236617, ENSG00000236677, ENSG00000237276,
ENSG00000237945, ENSG00000237980, ENSG00000238058, ENSG00000239332, ENSG00000239985, ENSG00000240050, ENSG00000240790, ENSG00000242242, ENSG00000243766, ENSG00000244036, ENSG00000244513, ENSG00000244627, ENSG00000244879, ENSG00000245281, ENSG00000245958, ENSG00000246095, ENSG00000246250, ENSG00000246560, ENSG00000246889, ENSG00000247324, ENSG00000248275, ENSG00000249069, ENSG00000249112, ENSG00000249650, ENSG00000249740,
ENSG00000249898, ENSG00000250299, ENSG00000250629, ENSG00000251131, ENSG00000251161, ENSG00000251450, ENSG00000251508, ENSG00000253227, ENSG00000253582, ENSG00000253603, ENSG00000253618, ENSG00000253669, ENSG00000253695, ENSG00000254635, ENSG00000254692, ENSG00000254732, ENSG00000254929, ENSG00000255054, ENSG00000255085, ENSG00000255198, ENSG00000255254, ENSG00000255508, ENSG00000255513, ENSG00000255568, ENSG00000255835,
ENSG00000256073, ENSG00000256377, ENSG00000256500, ENSG00000256594, ENSG00000256632, ENSG00000256742, ENSG00000256825, ENSG00000256861, ENSG00000256950, ENSG00000257155, ENSG00000257327, ENSG00000257341, ENSG00000257355, ENSG00000257622, ENSG00000257839, ENSG00000258072, ENSG00000258311, ENSG00000258325, ENSG00000258457, ENSG00000258465, ENSG00000258655, ENSG00000258691, ENSG00000258790, ENSG00000258924, ENSG00000258957,
ENSG00000258982, ENSG00000259054, ENSG00000259060, ENSG00000259066, ENSG00000259088, ENSG00000259132, ENSG00000259164, ENSG00000259171, ENSG00000259319, ENSG00000259347, ENSG00000259349, ENSG00000259595, ENSG00000260000, ENSG00000260018, ENSG00000260170, ENSG00000260342, ENSG00000260430, ENSG00000260469, ENSG00000260519, ENSG00000260565, ENSG00000260669, ENSG00000260729, ENSG00000260778, ENSG00000260927, ENSG00000261459,
ENSG00000261514, ENSG00000261575, ENSG00000261595, ENSG00000261832, ENSG00000262304, ENSG00000262879, ENSG00000263212, ENSG00000263620, ENSG00000263884, ENSG00000264920, ENSG00000265818, ENSG00000266904, ENSG00000266929, ENSG00000267001, ENSG00000267036, ENSG00000267110, ENSG00000267140, ENSG00000267148, ENSG00000267188, ENSG00000267282, ENSG00000267299, ENSG00000267321, ENSG00000267395, ENSG00000267432, ENSG00000267475,
ENSG00000267598, ENSG00000267676, ENSG00000267952, ENSG00000268061, ENSG00000268858, ENSG00000269547, ENSG00000269590, ENSG00000269646, ENSG00000269755, ENSG00000269859, ENSG00000269961, ENSG00000270149, ENSG00000270504, ENSG00000270607, ENSG00000270761, ENSG00000271040, ENSG00000271099, ENSG00000271119, ENSG00000271200, ENSG00000271335, ENSG00000271380, ENSG00000271991, ENSG00000272081, ENSG00000272104, ENSG00000272172,
ENSG00000272205, ENSG00000272259, ENSG00000272277, ENSG00000272523, ENSG00000272524, ENSG00000272562, ENSG00000272617, ENSG00000272645, ENSG00000272657, ENSG00000272721, ENSG00000272741, ENSG00000272894, ENSG00000272896, ENSG00000272916, ENSG00000272931, ENSG00000273015, ENSG00000273025, ENSG00000273184, ENSG00000273189, ENSG00000273217, ENSG00000273345, ENSG00000273432, ENSG00000274020, ENSG00000274322, ENSG00000274430,
ENSG00000274760, ENSG00000275198, ENSG00000275645, ENSG00000276302, ENSG00000276609, ENSG00000276784, ENSG00000276805, ENSG00000277142, ENSG00000277602, ENSG00000277830, ENSG00000278013, ENSG00000278144, ENSG00000278773, ENSG00000279114, ENSG00000279407, ENSG00000279584, ENSG00000279601, ENSG00000279613, ENSG00000279631, ENSG00000279708, ENSG00000279753, ENSG00000279886, ENSG00000279901, ENSG00000280129, ENSG00000280132,
ENSG00000280186, ENSG00000280187, ENSG00000280417, ENSG00000280426, ENSG00000280530, ENSG00000280607, ENSG00000280778, ENSG00000280987, ENSG00000283108, ENSG00000283269, ENSG00000283352, ENSG00000283403, ENSG00000283563, ENSG00000283590, ENTPD3-AS1, ENTPD6, ENTPD8, EOGT, EOLA2, EOLA2-DT, EP300, EPB41L3, EPB41L4B, EPCIP-AS1, EPG5,
EPHA2, EPHA3, EPHB1, EPM2AIP1, EPS8, EPS8L1, ERAP1, ERBIN, ERCC5, ERH, ERI2, ERLIN2, ERMAP, ERMARD, ERN1, ERO1A, ERP44, ESRP2, ESS2, ETF1, ETFB, ETFBKMT, ETHE1, ETS2, ETV3,
ETV4, EVI5L, EWSAT1, EXD1, EXD2, EXD3, EXOC1, EXOC2, EXOC3L4, EXOC6B, EXOSC1, EXOSC3, EXOSC6, EXPH5, EXTL2, EXTL3-AS1, EYA1, F2RL1, F8, FAAH, FAAP20, FABP5P3, FAHD1, FAM111B, FAM117A,
FAM117B, FAM131A, FAM133B, FAM156A, FAM168A, FAM174C, FAM187A, FAM193A, FAM199X, FAM20B, FAM20C, FAM218A, FAM222A, FAM222B, FAM227B, FAM241B, FAM3C, FAM66B, FAM86B1, FAM86C1P, FAM86FP, FAM86GP, FAM8A1, FANCD2, FANCE,
FANCG, FANK1, FANK1-AS1, FASTK, FASTKD1, FASTKD4, FASTKD5, FAU, FBH1, FBN2, FBXL13, FBXL14, FBXL18, FBXL19, FBXL19-AS1, FBXL3, FBXL5, FBXL9P, FBXO11, FBXO21, FBXO22, FBXO25, FBXO33, FBXO34, FBXO34-AS1,
FBXO36, FBXO45, FBXO48, FBXO5, FBXO7, FBXW2, FBXW5, FBXW7, FBXW8, FCHO2, FDX1, FDXACB1, FDXR, FEM1A, FEM1C, FERRY3, FGD5-AS1, FGD6, FGFR1, FGFR1OP2, FHL1, FHL1P1, FIRRM, FIS1, FIZ1,
FKBP10, FKBP1A, FKBP3, FLII, FLNA, FLT3LG, FMNL3, FNDC11, FNDC3A, FNIP1, FNTA, FNTB, FOSL1, FOSL2, FOXD1, FOXD3, FOXD3-AS1, FOXJ1, FOXJ3, FOXL1, FOXN2, FOXN3, FOXN3-AS1, FOXO4, FOXP4,
FOXP4-AS1, FOXRED1, FPGS, FRG1, FRG1-DT, FRMD4B, FRMD5, FRMD6-AS1, FRS2, FRS3, FSAF1, FSD1, FSD1L, FSIP1, FSTL3, FTCD, FTO, FUBP1, FUNDC2, FUZ, FXR2, FXYD5, FXYD7, FYCO1, FZD1,
FZD2, FZD5, FZD8, FZD9, G2E3, GABARAP, GABARAPL1, GABBR1, GABPA, GABPB1, GABPB2, GAK, GALNT7, GALNTL5, GAN, GANC, GAREM2, GARNL3, GARRE1, GART, GAS2, GAS7, GATA3, GATA6, GATA6-AS1,
GATAD2A, GATAD2B, GATC, GBA1, GCA, GCC1, GCFC2, GCLC, GCLM, GCNT1, GCNT2, GDF9, GDI1, GEMIN4, GEMIN5, GEMIN8, GET1, GET4, GFER, GFI1B, GFM2, GFOD3P, GFRA2, GGT7, GGTA1,
GIGYF2, GINS1, GINS2, GINS3, GINS4, GIPC1, GIPC2, GIT1, GJA3, GK, GLB1L, GLB1L3, GLDC, GLE1, GLI3, GLOD4, GLRX5, GLS, GLUD1, GLUD1P3, GLYATL1, GLYCTK, GMEB2, GMNN, GMPR,
GMPR2, GNA12, GNA13, GNAI2, GNAI3, GNAL, GNAQ, GNAS, GNB2, GNG4, GNG5, GNL3, GNPAT, GNPNAT1, GNRHR2, GNS, GOLGA5, GOLGA7, GOLM2, GORASP2, GPAM, GPAT3, GPATCH3, GPC4, GPC6,
GPHRA, GPM6A, GPM6B, GPN1, GPNMB, GPR107, GPR108, GPR137, GPR146, GPR157, GPR158, GPR161, GPR180, GPR199P, GPR63, GPRIN1, GPX1, GRB14, GRID1-AS2, GRIN1, GRIN3B, GRN, GRPEL1, GRSF1, GSDMA,
GSE1, GSPT1, GSTCD, GTF2A1-AS1, GTF2B, GTF2F2, GTF2H3, GTF2IP12, GTF2IP4, GTF2IRD1P1, GTF3C3, GTF3C6, GTPBP3, GUSBP11, GVQW3, H1-4, H2AC20, H2BC21, H2BC6, H3-3A, H4C16, H4C2, H4C3, H4C4, H4C8,
H6PD, HACD1, HACE1, HAGH, HAGLR, HAPLN1, HAUS5, HAUS5-DT, HAUS8, HAX1, HBS1L, HCG15, HCG27, HCP5, HDAC6, HDDC2, HDDC3, HDGF, HDGFL2, HDHD5, HDHD5-AS1, HEBP1, HEBP2, HECA, HECTD3,
HECTD4, HELQ, HELZ2, HEMK2, HERC1, HERC4, HES4, HES6, HEXA, HEXA-AS1, HEXB, HEY1, HGFAC, HGSNAT, HHAT, HIBCH, HIF1A, HILPDA, HILPDA-AS1, HINT1, HIPK1, HIPK1-AS1, HIPK3, HIRIP3, HIVEP3,
HJURP, HK2, HLA-B, HLA-DMA, HLA-DQA1, HLX, HLX-AS1, HM13, HM13-AS1, HMBOX1, HMG20A, HMG20B, HMGA2, HMGB1, HMGCL, HMGN4, HNRNPA2B1, HNRNPF, HNRNPH3, HNRNPK, HNRNPL, HNRNPU, HNRNPUL1, HOMER1, HOOK1,
HOOK2, HOOK3, HOXA13, HOXA9, HOXB9, HOXC-AS2, HOXC5, HOXD1, HOXD10, HPS1, HPS3, HPS4, HPSE, HR, HS2ST1, HS3ST3A1, HS3ST3B1, HSBP1, HSD11B1L, HSD3B7, HSF2, HSP90AA1, HSPB6, HSPD1, HSPE1,
HSPE1-MOB4, HSPG2, HTD2, HTR5A, HTR7P1, HTRA2, HTT, HTT-AS, HUS1, HYCC2, HYI, HYI-AS1, HYPK, IBA57, ICA1L, ICAM3, ICE2, ICMT, ICMT-DT, ID2, ID2-AS1, IDH1, IDH1-AS1, IDH3B, IDH3G,
IDNK, IER2, IFFO2, IFNAR1, IFNLR1, IFRD1, IFRD2, IFT25, IFT38, IFT46, IFT56, IFT57, IFTAP, IGF1R, IGF2BP3, IGF2R, IGFL4, IGHMBP2, IGLV1-47, IKZF5, IL10RB, IL12A, ILF3, ILF3-DT, ILK,
ILRUN, ILRUN-AS1, IMP4, IMPA1, IMPA2, IMPACT, IMPDH2, INCA1, ING2, ING2-DT, INKA2, INO80B, INO80B-WBP1, INO80C, INO80E, INPP5A, INPP5F, INPPL1, INSYN1, INTS12, INTS13, INTS14, INTS5, INTS9, INVS,
IP6K2, IPO8, IPO9, IPO9-AS1, IQCH, IQGAP3, IQUB, IRAG1-AS1, IREB2, IRF2, IRF2-DT, IRF2BPL, IRF9, IRS2, IRX5, ISG15, ISG20, ISLR2, ISOC1, IST1, ITFG2-AS1, ITGA7, ITGB1, ITGB1-DT, ITGB3BP,
ITPA, ITPK1, ITPKA, ITPR2, ITPRIP, ITSN1, ITSN2, IZUMO1, IZUMO4, JADE1, JAG1, JAKMIP2, JARID2, JARID2-AS1, JDP2, JMJD1C-AS1, JMJD4, JMJD6, JOSD1, JPT2, JPX, JRK, JUND, JUP, KANK3,
KANSL1, KANSL3, KAT6A, KAT6B, KATNA1, KATNBL1, KBTBD4, KBTBD7, KCNA3, KCNB1, KCNC3, KCNC4-DT, KCNH3, KCNH4, KCNIP2, KCNJ4, KCNJ5, KCNK1, KCNQ2, KCNQ4, KCTD11, KCTD15, KCTD18, KCTD2, KCTD5,
KCTD7, KCTD9, KDELR1, KDM1A, KDM1B, KDM2A, KDM2B, KDM3B, KDM4B, KDM5A, KDM5B, KDM5C, KDM6B, KDSR, KDSR-DT, KGD4, KHDRBS1, KHNYN, KHSRP, KIAA0040, KIAA0319, KIAA0513, KIAA0586, KIAA1143, KIAA1586,
KIDINS220, KIF14, KIF15, KIF18A, KIF1C, KIF21A, KIF23, KIF23-AS1, KIF2C, KIF3B, KIF3C, KIFBP, KIFC1, KIFC2, KIFC3, KIN, KIRREL1, KIRREL2, KLC1, KLC3, KLF11, KLF13, KLF16, KLHDC10, KLHDC9,
KLHL20, KLHL26, KLHL32, KMT2A, KMT2C, KMT2E, KMT5B, KMT5C, KNTC1, KPNA1, KPNA2, KPNA3, KPNA4, KPNB1, KPNB1-DT, KPTN, KRABD3, KRAS, KRI1, KRT8, KRT8P12, KRTCAP2, KSR2, L2HGDH, L3MBTL3

Factor: KLF8 (KLF transcription factor 8)
